Gene set: reduced linear vestibular evoked potential
Species: Mus musculus (genes given as human orthologs)
Database: Harmonizome dataset MPO Gene-Phenotype Associations
Description: reduction of the biphasic response elicited by linear acceleration transients (usually jerk pulses to an animal's head) (Mammalian Phenotype Ontology, MP_0004814)
Link: http://www.informatics.jax.org/searches/Phat.cgi?id=MP:0004814
Set type: phenotype
Association: gene-phenotype associations from phenotyping studies of knockout mice
Measurement: association by various assays depending on phenotype

Genes (13):
QKI CLRN1 SLC4A11 COCH ATP2B2 MYO6 SPTBN4 GRID2 MBP CTNNA2 USH1G ESPN WNT1
